negative regulation of antifungal innate immune response
Bos taurus, Gene Ontology annotations

Any process that stops, prevents or reduces the frequency, rate or extent of an antifungal innate immune response.

Identifier: GO:1905035
Synonyms: down regulation of antifungal innate immune response; down-regulation of antifungal innate immune response; downregulation of antifungal innate immune response
Parent terms: is a negative regulation of innate immune response; is a regulation of antifungal innate immune response
Regulates: negatively regulates antifungal innate immune response
Aspect: biological process
Evidence codes: IEA electronic annotation; ISS sequence or structural similarity

Genes annotated directly (2):
- FAM3A (FAM3 metabolism regulating signaling molecule A): involved in, IEA
- USP15 (ubiquitin specific peptidase 15): involved in, ISS
